# tertiary granule (GO:0070820)

Organism: Homo sapiens
Source: miEAA, GO Annotations indirect mature

microRNAs (119):
hsa-miR-141-3p, hsa-miR-5581-5p, hsa-miR-130b-5p, hsa-miR-4722-5p, hsa-miR-4320, hsa-miR-26b-5p, hsa-miR-4480, hsa-miR-647, hsa-miR-4438, hsa-miR-4284, hsa-miR-122-5p, hsa-miR-2276-3p, hsa-miR-6807-5p, hsa-miR-153-5p, hsa-miR-6789-3p, hsa-miR-6890-3p, hsa-miR-6741-3p, hsa-miR-3929, hsa-miR-8485, hsa-miR-335-5p, hsa-miR-193b-3p, hsa-miR-33b-5p, hsa-miR-4482-3p, hsa-miR-5698, hsa-miR-6499-3p,
hsa-miR-1185-1-3p, hsa-miR-7844-5p, hsa-miR-600, hsa-miR-6875-3p, hsa-miR-1248, hsa-miR-7160-5p, hsa-miR-6757-5p, hsa-miR-877-3p, hsa-let-7f-2-3p, hsa-miR-3674, hsa-miR-7151-3p, hsa-miR-4478, hsa-miR-1-3p, hsa-miR-26a-1-3p, hsa-miR-6731-3p, hsa-miR-374a-5p, hsa-miR-6871-5p, hsa-miR-378a-3p, hsa-miR-607, hsa-miR-377-3p, hsa-miR-1228-3p, hsa-miR-455-3p, hsa-miR-5690, hsa-miR-6893-5p, hsa-miR-5089-5p,
hsa-miR-4778-3p, hsa-miR-6881-3p, hsa-miR-7111-3p, hsa-miR-5582-5p, hsa-miR-8054, hsa-miR-4776-3p, hsa-miR-27a-5p, hsa-miR-485-5p, hsa-miR-6086, hsa-miR-155-5p, hsa-miR-4638-5p, hsa-miR-192-3p, hsa-miR-15b-5p, hsa-miR-504-3p, hsa-miR-382-3p, hsa-miR-216b-3p, hsa-miR-3613-3p, hsa-miR-548av-5p, hsa-miR-532-5p, hsa-miR-215-5p, hsa-miR-4649-3p, hsa-miR-6884-5p, hsa-miR-1827, hsa-miR-26a-2-3p, hsa-miR-3135b,
hsa-miR-3652, hsa-miR-4799-5p, hsa-miR-16-5p, hsa-miR-940, hsa-miR-7977, hsa-miR-374b-5p, hsa-miR-665, hsa-miR-6780a-3p, hsa-miR-205-3p, hsa-miR-15a-5p, hsa-miR-1250-3p, hsa-miR-6771-5p, hsa-miR-1304-3p, hsa-miR-138-2-3p, hsa-miR-6808-5p, hsa-miR-33a-5p, hsa-miR-6746-5p, hsa-miR-4768-3p, hsa-miR-543, hsa-miR-548k, hsa-miR-4793-3p, hsa-miR-3163, hsa-miR-365b-3p, hsa-miR-200a-3p, hsa-miR-143-5p,
hsa-miR-365a-3p, hsa-miR-195-5p, hsa-miR-890, hsa-miR-548n, hsa-miR-4297, hsa-miR-5693, hsa-miR-4430, hsa-miR-6516-5p, hsa-miR-4468, hsa-miR-192-5p, hsa-miR-6842-3p, hsa-miR-410-3p, hsa-miR-4789-5p, hsa-miR-377-5p, hsa-miR-1307-3p, hsa-miR-30a-5p, hsa-miR-4449, hsa-miR-6793-3p, hsa-miR-1185-2-3p
